# CBX3 (chromobox 3) (part 3 of 5)

Organism: Homo sapiens
Source: GTRD 20.06
Method: at least one ChIP-seq meta-cluster of the factor in the promoter, -1000 to +100 bp from the transcription start site

Bound genes, continued:
ENSG00000263082, ENSG00000263179, ENSG00000263293, ENSG00000263627, ENSG00000263709, ENSG00000263884, ENSG00000263963, ENSG00000264040, ENSG00000264058, ENSG00000264138, ENSG00000264148, ENSG00000264289, ENSG00000264300, ENSG00000264373, ENSG00000264431, ENSG00000264488, ENSG00000264538, ENSG00000265031, ENSG00000265136, ENSG00000265257, ENSG00000265313, ENSG00000265342, ENSG00000265428, ENSG00000265451, ENSG00000265863,
ENSG00000266036, ENSG00000266149, ENSG00000266251, ENSG00000266282, ENSG00000266288, ENSG00000266304, ENSG00000266445, ENSG00000266549, ENSG00000266575, ENSG00000266820, ENSG00000266865, ENSG00000266913, ENSG00000266920, ENSG00000266950, ENSG00000266984, ENSG00000267001, ENSG00000267036, ENSG00000267059, ENSG00000267084, ENSG00000267102, ENSG00000267110, ENSG00000267121, ENSG00000267140, ENSG00000267168, ENSG00000267173,
ENSG00000267179, ENSG00000267191, ENSG00000267261, ENSG00000267265, ENSG00000267280, ENSG00000267315, ENSG00000267321, ENSG00000267335, ENSG00000267360, ENSG00000267370, ENSG00000267395, ENSG00000267452, ENSG00000267475, ENSG00000267487, ENSG00000267552, ENSG00000267570, ENSG00000267582, ENSG00000267591, ENSG00000267618, ENSG00000267642, ENSG00000267648, ENSG00000267654, ENSG00000267658, ENSG00000267676, ENSG00000267745,
ENSG00000267751, ENSG00000267986, ENSG00000267990, ENSG00000268061, ENSG00000268107, ENSG00000268140, ENSG00000268173, ENSG00000268230, ENSG00000268400, ENSG00000268750, ENSG00000268784, ENSG00000268790, ENSG00000268858, ENSG00000268870, ENSG00000269014, ENSG00000269026, ENSG00000269069, ENSG00000269139, ENSG00000269172, ENSG00000269242, ENSG00000269388, ENSG00000269469, ENSG00000269471, ENSG00000269476, ENSG00000269514,
ENSG00000269533, ENSG00000269546, ENSG00000269680, ENSG00000269693, ENSG00000269755, ENSG00000269761, ENSG00000269779, ENSG00000269921, ENSG00000270111, ENSG00000270136, ENSG00000270234, ENSG00000270252, ENSG00000270259, ENSG00000270316, ENSG00000270321, ENSG00000270335, ENSG00000270344, ENSG00000270381, ENSG00000270402, ENSG00000270475, ENSG00000270492, ENSG00000270507, ENSG00000270578, ENSG00000270604, ENSG00000270673,
ENSG00000270682, ENSG00000270708, ENSG00000270729, ENSG00000270761, ENSG00000270870, ENSG00000270876, ENSG00000270891, ENSG00000270980, ENSG00000270982, ENSG00000271028, ENSG00000271040, ENSG00000271048, ENSG00000271049, ENSG00000271118, ENSG00000271150, ENSG00000271180, ENSG00000271187, ENSG00000271202, ENSG00000271266, ENSG00000271340, ENSG00000271361, ENSG00000271365, ENSG00000271380, ENSG00000271443, ENSG00000271483,
ENSG00000271509, ENSG00000271538, ENSG00000271587, ENSG00000271616, ENSG00000271680, ENSG00000271741, ENSG00000271784, ENSG00000271849, ENSG00000271855, ENSG00000271888, ENSG00000271918, ENSG00000271938, ENSG00000271991, ENSG00000272021, ENSG00000272086, ENSG00000272145, ENSG00000272162, ENSG00000272195, ENSG00000272269, ENSG00000272273, ENSG00000272281, ENSG00000272282, ENSG00000272383, ENSG00000272410, ENSG00000272438,
ENSG00000272455, ENSG00000272459, ENSG00000272502, ENSG00000272523, ENSG00000272524, ENSG00000272556, ENSG00000272562, ENSG00000272617, ENSG00000272645, ENSG00000272647, ENSG00000272657, ENSG00000272677, ENSG00000272679, ENSG00000272693, ENSG00000272721, ENSG00000272741, ENSG00000272752, ENSG00000272869, ENSG00000272888, ENSG00000272894, ENSG00000272916, ENSG00000272921, ENSG00000272931, ENSG00000272933, ENSG00000272980,
ENSG00000273015, ENSG00000273088, ENSG00000273106, ENSG00000273129, ENSG00000273154, ENSG00000273155, ENSG00000273179, ENSG00000273217, ENSG00000273249, ENSG00000273259, ENSG00000273269, ENSG00000273291, ENSG00000273297, ENSG00000273331, ENSG00000273340, ENSG00000273345, ENSG00000273432, ENSG00000273484, ENSG00000273537, ENSG00000273571, ENSG00000273595, ENSG00000273596, ENSG00000273637, ENSG00000273674, ENSG00000273677,
ENSG00000273720, ENSG00000273734, ENSG00000273844, ENSG00000273885, ENSG00000273904, ENSG00000274051, ENSG00000274086, ENSG00000274150, ENSG00000274245, ENSG00000274259, ENSG00000274293, ENSG00000274317, ENSG00000274347, ENSG00000274381, ENSG00000274430, ENSG00000274605, ENSG00000274702, ENSG00000274732, ENSG00000274760, ENSG00000274775, ENSG00000274823, ENSG00000274874, ENSG00000274985, ENSG00000275146, ENSG00000275163,
ENSG00000275198, ENSG00000275348, ENSG00000275386, ENSG00000275406, ENSG00000275674, ENSG00000275693, ENSG00000275871, ENSG00000275944, ENSG00000275945, ENSG00000275971, ENSG00000276058, ENSG00000276107, ENSG00000276140, ENSG00000276179, ENSG00000276210, ENSG00000276225, ENSG00000276302, ENSG00000276388, ENSG00000276609, ENSG00000276784, ENSG00000276805, ENSG00000276868, ENSG00000276945, ENSG00000276991, ENSG00000277108,
ENSG00000277112, ENSG00000277319, ENSG00000277413, ENSG00000277427, ENSG00000277444, ENSG00000277511, ENSG00000277527, ENSG00000277602, ENSG00000277732, ENSG00000277795, ENSG00000277826, ENSG00000277830, ENSG00000277881, ENSG00000277907, ENSG00000277973, ENSG00000277986, ENSG00000278013, ENSG00000278045, ENSG00000278200, ENSG00000278202, ENSG00000278236, ENSG00000278324, ENSG00000278333, ENSG00000278400, ENSG00000278587,
ENSG00000278678, ENSG00000278694, ENSG00000278842, ENSG00000278865, ENSG00000278876, ENSG00000278883, ENSG00000278922, ENSG00000278949, ENSG00000278952, ENSG00000278962, ENSG00000278982, ENSG00000278987, ENSG00000278990, ENSG00000279014, ENSG00000279035, ENSG00000279036, ENSG00000279040, ENSG00000279061, ENSG00000279119, ENSG00000279121, ENSG00000279126, ENSG00000279138, ENSG00000279140, ENSG00000279143, ENSG00000279152,
ENSG00000279161, ENSG00000279164, ENSG00000279212, ENSG00000279227, ENSG00000279248, ENSG00000279266, ENSG00000279276, ENSG00000279281, ENSG00000279283, ENSG00000279289, ENSG00000279294, ENSG00000279300, ENSG00000279306, ENSG00000279368, ENSG00000279373, ENSG00000279394, ENSG00000279401, ENSG00000279407, ENSG00000279422, ENSG00000279430, ENSG00000279446, ENSG00000279453, ENSG00000279459, ENSG00000279462, ENSG00000279469,
ENSG00000279476, ENSG00000279481, ENSG00000279532, ENSG00000279573, ENSG00000279575, ENSG00000279579, ENSG00000279581, ENSG00000279584, ENSG00000279590, ENSG00000279601, ENSG00000279602, ENSG00000279613, ENSG00000279621, ENSG00000279628, ENSG00000279637, ENSG00000279641, ENSG00000279663, ENSG00000279666, ENSG00000279673, ENSG00000279681, ENSG00000279696, ENSG00000279713, ENSG00000279739, ENSG00000279742, ENSG00000279744,
ENSG00000279754, ENSG00000279777, ENSG00000279781, ENSG00000279799, ENSG00000279815, ENSG00000279840, ENSG00000279849, ENSG00000279850, ENSG00000279875, ENSG00000279886, ENSG00000279889, ENSG00000279901, ENSG00000279926, ENSG00000279970, ENSG00000279982, ENSG00000279985, ENSG00000279986, ENSG00000280014, ENSG00000280059, ENSG00000280120, ENSG00000280125, ENSG00000280129, ENSG00000280132, ENSG00000280158, ENSG00000280187,
ENSG00000280262, ENSG00000280264, ENSG00000280265, ENSG00000280266, ENSG00000280270, ENSG00000280291, ENSG00000280298, ENSG00000280307, ENSG00000280326, ENSG00000280331, ENSG00000280347, ENSG00000280363, ENSG00000280389, ENSG00000280414, ENSG00000280426, ENSG00000280440, ENSG00000280453, ENSG00000280571, ENSG00000280607, ENSG00000280671, ENSG00000280734, ENSG00000280744, ENSG00000280987, ENSG00000281039, ENSG00000281126,
ENSG00000281311, ENSG00000281501, ENSG00000281613, ENSG00000281635, ENSG00000281938, ENSG00000282381, ENSG00000282413, ENSG00000282682, ENSG00000282834, ENSG00000282870, ENSG00000282897, ENSG00000282978, ENSG00000282995, ENSG00000283023, ENSG00000283108, ENSG00000283117, ENSG00000283142, ENSG00000283186, ENSG00000283187, ENSG00000283189, ENSG00000283208, ENSG00000283245, ENSG00000283249, ENSG00000283257, ENSG00000283299,
ENSG00000283352, ENSG00000283390, ENSG00000283393, ENSG00000283411, ENSG00000283421, ENSG00000283422, ENSG00000283495, ENSG00000283515, ENSG00000283525, ENSG00000283554, ENSG00000283577, ENSG00000283617, ENSG00000283627, ENSG00000283652, ENTPD1, ENTPD1-AS1, ENTPD2, ENTPD3-AS1, ENTPD8, ENTR1, ENY2, EOGT, EOLA1, EOLA1-DT, EP300,
EP400P1, EPAS1, EPB41L1, EPB41L3, EPB41L4A, EPB41L4B, EPB41L5, EPC1, EPC2, EPCAM, EPCIP-AS1, EPDR1, EPG5, EPHA3, EPHA5, EPHA5-AS1, EPHA6, EPHB3, EPHB4, EPHB6, EPHX1, EPHX2, EPM2A, EPM2A-DT, EPN1,
EPN2, EPPIN, EPRS1, EPS15, EPS15-AS1, EPS15L1, EPS8, EPS8L1, ERAL1, ERAP1, ERAS, ERBB2, ERBB3, ERC1, ERCC1, ERCC6, ERCC6L, ERCC6L2, ERCC6L2-AS1, ERCC8, EREG, ERG, ERG28, ERGIC1, ERGIC3,
ERH, ERI1, ERI2, ERICH3, ERICH3-AS1, ERLIN2, ERMAP, ERMN, ERMP1, ERN1, ERO1A, ERO1B, ERP29, ERP44, ERRFI1, ERVK3-1, ERVMER34-1, ERVW-1, ESAM-AS1, ESCO1, ESCO2, ESD, ESF1, ESPN, ESR2,
ESRP1, ESRRA, ESRRB, ESRRG, ESS2, ESYT3, ETF1, ETFDH, ETNK2, ETNPPL, ETV1, ETV2, ETV3, ETV4, ETV5, EVA1A, EVA1A-AS, EVA1B, EVA1C, EVI5, EVL, EWSAT1, EWSR1P1, EXD1, EXD2,
EXD3, EXO1, EXO5, EXOC1, EXOC2, EXOC3, EXOC3L1, EXOC5P1, EXOC6, EXOC6B, EXOC7, EXOSC1, EXOSC2, EXOSC3, EXOSC6, EXOSC8, EXPH5, EXTL3, EYA3, EYS, EZH1, EZH2, EZR, EZR-AS1, F11-AS1,
F2, F2R, F5, F8, FA2H, FAAH, FAAH2, FAAP24, FABP2, FABP3, FABP4, FABP5, FABP5P3, FABP5P5, FABP6, FADD, FADS1, FADS2, FADS3, FAF1, FAF2, FAH, FAHD1, FALEC, FAM107B,
FAM110A, FAM110B, FAM111A, FAM114A2, FAM117A, FAM124A, FAM124B, FAM131A, FAM133B, FAM135A, FAM135B, FAM13A, FAM149B1, FAM149DP, FAM153CP, FAM157A, FAM157D, FAM161B, FAM162A, FAM168A, FAM170B-AS1, FAM174B, FAM185A, FAM186A, FAM193B,
FAM194C, FAM197Y6, FAM199X, FAM20C, FAM215A, FAM217B, FAM218A, FAM220A, FAM221A, FAM222A-AS1, FAM222B, FAM225A, FAM225B, FAM227B, FAM228B, FAM230J, FAM242A, FAM25EP, FAM3C, FAM3D-AS1, FAM43A, FAM47E, FAM47E-STBD1, FAM50B, FAM76A,
FAM76B, FAM78B, FAM81A, FAM86B1, FAM8A1, FAM91A1, FAN1, FANCA, FANCD2, FANCE, FANCI, FANCL, FANCM, FANK1, FANK1-AS1, FAR1, FAR2, FAR2-AS1, FARP1, FARP2, FAS, FASLG, FASN, FASTKD1, FASTKD3,
FASTKD5, FAT1, FAU, FAXDC2, FBLN2, FBLN5, FBN1, FBN3, FBRS, FBRSL1, FBXL12, FBXL13, FBXL14, FBXL17, FBXL19, FBXL2, FBXL20, FBXL4, FBXL5, FBXL8, FBXL9P, FBXO10, FBXO11, FBXO17, FBXO2,
FBXO21, FBXO22, FBXO28, FBXO30, FBXO31, FBXO32, FBXO34, FBXO34-AS1, FBXO38, FBXO4, FBXO42, FBXO45, FBXO46, FBXO47, FBXO5, FBXO6, FBXO9, FBXW11, FBXW2, FBXW4, FBXW5, FBXW7, FBXW8, FCAMR, FCF1,
FCGRT, FCHO1, FCHSD1, FCHSD2, FCMR, FCRL3, FCRL4P1, FCRL6, FCRLA, FCRLB, FDPSP5, FDPSP8, FDX1, FDXACB1, FDXR, FEM1A, FEM1B, FEM1C, FEN1, FENDRR, FER, FER1L4, FETUB, FEV, FEZ2,
FGD4, FGD5, FGD6, FGF1, FGF12, FGF12-AS1, FGF14, FGF14-AS2, FGF14-IT1, FGF18, FGF5, FGF7, FGFR1, FGFR3, FGFR3P6, FGFR4, FGFRL1, FGGY, FH, FHAD1, FHL1P1, FHL2, FHL3, FHOD1, FIBCD1,
FICD, FIP1L1, FIRRM, FKBP10, FKBP14, FKBP2, FKBP3, FKBP4, FKBP5, FKBP7, FKBP8, FKBPL, FKTN, FLAD1, FLG-AS1, FLG2, FLJ13224, FLJ33534, FLJ38576, FLJ46284, FLNB, FLOT1, FLT3, FLT3LG, FLVCR2,
FLYWCH1, FMC1, FMC1-LUC7L2, FMN1, FMN2, FMNL1, FMNL2, FMNL3, FMO2, FMO3, FMO4, FMO5, FMO6P, FMR1, FN3KRP, FNBP1, FNBP4, FNDC1, FNDC3A, FNDC3B, FNIP1, FNTA, FNTB, FOLH1, FOLR1-AS1,
FOSL2, FOXA1, FOXA3, FOXD3-AS1, FOXF1, FOXH1, FOXJ3, FOXK1, FOXK2, FOXL1, FOXN2, FOXN3, FOXO3, FOXP1, FOXP4, FOXP4-AS1, FOXRED1, FOXRED2, FOXS1, FPGS, FRA10AC1, FRAT1, FRAT2, FRG1, FRG1-DT,
FRG1BP, FRG1CP, FRG1FP, FRG1HP, FRMD1, FRMD4A, FRMD5, FRMD6, FRRS1, FRS2, FRS3, FRYL, FSAF1, FSCN1, FSD1L, FSIP2, FST, FSTL4, FTCD, FTCDNL1, FTL, FTO, FUBP1, FUCA1, FUCA2,
FUNDC2, FURIN, FUT3, FUT4, FUT7, FUZ, FXN, FXR1, FXYD3, FXYD5, FYB2, FYCO1, FYRD1, FYTTD1, FZD1, FZD2, FZD4, FZD4-DT, FZD6, FZD9, G0S2, G2E3, G3BP1, G6PC3, G6PD,
GAB1, GAB2, GAB4, GABARAP, GABARAPL1, GABARAPL3, GABBR1, GABBR2, GABPA, GABPB2, GABRA6, GABRA6-AS1, GABRB3, GACAT1, GAD1, GADD45B, GADD45GIP1, GADL1, GAGE10, GAGE13, GAK, GAL3ST4, GALC, GALK2, GALNT10,
GALNT11, GALNT14, GALNT2, GALNT4, GALNT7, GALNT8, GALNTL5, GALP, GALR2, GALT, GAMT, GAN, GAPDHP16, GAPDHP36, GAPDHP47, GAPDHP54, GAPDHP62, GAPVD1, GAREM2, GARIN1B, GARIN5A, GARNL3, GARS1, GAS2L1P2, GAS5,
GASK1B, GASK1B-AS1, GATA1, GATAD2A, GATAD2B, GATB, GATM, GBA1, GBA1LP, GBE1, GBF1, GBX1, GCA, GCC1, GCDH, GCFC2, GCGR, GCHFR, GCK, GCLC, GCLM, GCM2, GCN1, GCNT1, GCNT2P1,
GCNT3, GCNT7, GCSAML, GCSH, GDA, GDF15, GDF2, GDF9, GDI2, GDPD1, GDPD5, GEMIN4, GEMIN5, GEMIN6, GEMIN7, GET1, GET4, GFAP, GFI1B, GFM1, GFM2, GFOD1, GFOD3P, GFPT1, GFPT2,
GFRA2, GGA1, GGA2, GGA3, GGACT, GGCTP1, GGNBP2, GGT1, GGTA2P, GH1, GHDC, GHR, GHRH, GHRHR, GID8, GIHCG, GIN1, GINM1, GINS2, GINS3, GIP, GIPC1, GIPC2, GIPR, GIRGL,
GIT1, GIT2, GJA5, GJC1, GJC3, GJD4-AS1, GK, GK5, GLB1, GLB1L, GLB1L2, GLB1L3, GLCCI1, GLG1, GLI1, GLI2, GLI3, GLIPR1L1, GLIPR1L2, GLIS2, GLMN, GLMP, GLO1, GLRA1, GLRA3,
GLRX, GLRX2, GLS, GLS2, GLT8D2, GLTPD2, GLUD1, GLUD1P2, GLUD1P3, GLUL, GLULP1, GLYAT, GLYATL1B, GMCL1, GMDS, GMFB, GMNC, GMPS, GNA12, GNA14, GNA15-DT, GNAI1, GNAI2, GNAI3, GNAL,
GNAS, GNB1, GNB1L, GNB4, GNB5, GNE, GNG4, GNG5B, GNL1, GNL2, GNL3, GNL3L, GNPDA1, GNPDA2, GNPNAT1, GNPTAB, GNPTG, GNS, GOLGA1, GOLGA2, GOLGA3, GOLGA4, GOLGA4-AS1, GOLGA5, GOLGA7,
GOLGA8A, GOLGA8B, GOLGB1, GOLIM4, GOLPH3L, GOLT1B, GON4L, GOPC, GORAB, GORAB-AS1, GORASP1, GORASP2, GOSR1, GOSR2, GOT2, GP1BB, GP6, GP9, GPALPP1, GPANK1, GPAT3, GPAT4, GPATCH11, GPATCH2L, GPATCH3,
GPATCH4, GPATCH8, GPBP1, GPBP1L1, GPC2, GPC3, GPCPD1, GPD2, GPER1, GPHN, GPI, GPIHBP1, GPLD1, GPN3, GPNMB, GPR107, GPR108, GPR137, GPR146, GPR155, GPR158, GPR160, GPR161, GPR162, GPR17,
GPR176, GPR176-DT, GPR180, GPR19, GPR199P, GPR3, GPR35, GPR50, GPR6, GPR78, GPR85, GPRASP1, GPRASP3, GPRC5B, GPRIN1, GPRIN2, GPRIN3, GPS2P2, GPSM2, GPSM3, GPT2, GPX4, GPX5, GPX6, GRAMD1A,
GRAMD1B, GRAMD1C, GRAMD2B, GRB10, GRB2, GRB7, GRHL1, GRHL2, GRIA1, GRIA2, GRID1, GRID1-AS2, GRID2IP, GRIK1-AS3, GRIN3B, GRIP2, GRK1, GRK4, GRK6, GRM1, GRM4, GRM7, GRM7-AS3, GRN, GRPEL1,
GRPEL2, GRSF1, GSAP, GSDMB, GSDMC, GSDME, GSE1, GSN, GSR, GSS, GSTA4, GSTA6P, GSTCD, GSTK1, GSTM3, GSTO1, GTF2A1, GTF2A1-AS1, GTF2B, GTF2E1, GTF2F1, GTF2F2, GTF2H1, GTF2H3, GTF2H4,
GTF2I, GTF2I-AS1, GTF2IP12, GTF2IP5, GTF2IRD1, GTF2IRD1P1, GTF3C1, GTF3C2, GTF3C3, GTF3C5, GTF3C6, GTPBP1, GTPBP2, GTPBP3, GTPBP8, GTSE1-DT, GTSF1, GUCA1C, GUCD1, GUCY1A2, GUCY1B2, GULP1, GUSB, GUSBP1, GUSBP2,
GYG1, GYPB, GYPC, GYPE, GYS1, GYS2, H1-4, H1-9P, H2AC12, H2AC13, H2AC15, H2AC16, H2AC25, H2AJ, H2AZ2, H2AZ2-DT, H2BC12, H2BC13, H2BC15, H2BC16P, H2BC21, H2BC26, H2BC6, H2BC9, H2BW1,
H3-3A, H3-3B, H3C7, H3C9P, H3P1, H3P13, H3P15, H3P20, H3P3, H3P32, H3P41, H3P42, H3P46, H4C1, H4C3, H4C4, H4C6, H4C8, HAAO, HACD1, HACD2, HACD3, HACL2, HADHB, HAGH,
HAGHL, HAL, HAPSTR1, HAS3, HASPIN, HAUS4, HAUS5, HAUS5-DT, HAUS7, HAVCR1, HAVCR2, HBB, HBD, HBE1, HBEGF, HBG2, HBP1, HBS1L, HCFC2, HCG15, HCG18, HCG20, HCG27, HCG9, HCN1,
HDAC1, HDAC10, HDAC1P2, HDAC2, HDAC5, HDAC6, HDAC7, HDAC9, HDGF, HDGFL1, HDGFL3, HDHD3, HDHD5, HDHD5-AS1, HDIP1, HEATR3, HEATR5A, HEATR5A-DT, HEATR6, HEBP2, HECA, HECTD1, HECTD2, HECTD4, HECW1,
HEG1, HEIH, HELB, HELQ, HELZ, HEMGN, HEMK1, HEMK2, HEPH, HEPN1, HERC1, HERC3, HERC4, HERC5, HERC6, HERPUD2, HERPUD2-AS1, HES1, HES4, HEXA, HEXA-AS1, HEXB, HEXD, HEXIM2, HEY1,
HGD, HGH1, HGSNAT, HHEX, HHIPL2, HHLA2, HIBADH, HID1, HIF1A, HIF1AN, HIGD1A, HIGD2B, HIKESHI, HINT1, HINT3, HIPK1, HIPK1-AS1, HIPK2, HIRA, HIRIP3, HIVEP1, HIVEP3, HJURP, HJV, HK1,
HK2, HK2-DT, HLA-DMA, HLA-DRA, HLA-E, HLA-F-AS1, HLA-G, HLA-L, HLA-V, HLCS-AS1, HLF, HLTF, HM13, HM13-AS1, HM13-IT1, HMBS, HMCES, HMCN1, HMCN2, HMG20B, HMGA1, HMGB1, HMGB1P11, HMGB1P13, HMGB1P35,
HMGB1P39, HMGB1P44, HMGN1P12, HMGN1P33, HMGN3, HMGN3-AS1, HMGXB3, HMOX2, HMX3, HNF1A-AS1, HNF4A, HNF4G, HNRNPA0, HNRNPA1P17, HNRNPA2B1, HNRNPA3, HNRNPA3P12, HNRNPAB, HNRNPCP8, HNRNPD, HNRNPDL, HNRNPF, HNRNPH1, HNRNPH3, HNRNPL,
HNRNPLL, HNRNPM, HNRNPR, HNRNPU, HNRNPUL1, HOGA1, HOMER1, HOMER2, HOOK1, HOOK2, HOOK3, HORMAD1, HOXA1, HOXA10, HOXA10-HOXA9, HOXA13, HOXA3, HOXA7, HOXA9, HOXB-AS1, HOXB2, HOXB3, HOXB4, HOXB5, HOXB6,
HOXB8, HOXC10, HOXC13, HOXC5, HOXD1, HPCA, HPF1, HPN, HPS1, HPS3, HPS4, HPS6, HRAS, HRG, HRH3, HROB, HS1BP3, HS3ST1, HS3ST2, HSCB, HSD11B1-AS1, HSD11B1L, HSD17B1, HSD17B1-AS1, HSD17B11,
HSD17B12, HSD17B14, HSD17B2, HSD17B3-AS1, HSD17B4, HSD17B6, HSD17B7, HSD3B7, HSD52, HSF1, HSF2, HSF2BP, HSF4, HSP90AA1, HSP90AB1, HSP90B2P, HSPA1A, HSPA1L, HSPA2, HSPA2-AS1, HSPA4, HSPA4L, HSPA6, HSPA7, HSPA8,
HSPA8P8, HSPA9, HSPB2, HSPB3, HSPB9, HSPBAP1, HSPBP1, HSPD1, HSPD1P8, HSPE1, HSPE1-MOB4, HSPG2, HTATIP2, HTD2, HTR1A, HTR1E, HTR3D, HTR3E, HTR5A, HTR5BP, HTR6, HTRA2, HUS1, HUWE1, HVCN1,
HYCC1, HYCC2, HYLS1, HYOU1, HYOU1-AS1, HYPK, IAPP, IARS1, IBA57, IBA57-DT, IBTK, ICA1, ICA1L, ICAM2, ICAM3, ICE2, ID1, IDH2, IDH3B, IDI1, IDO1, IDO2, IDS, IER2, IER5L,
IFI16, IFI27, IFI27L2, IFI30, IFI35, IFI6, IFIH1, IFIT1, IFIT2, IFIT3, IFITM2, IFITM4P, IFNAR1, IFNAR2-IL10RB, IFNB1, IFNGR1, IFRD1, IFRD2, IFT122, IFT140, IFT38, IFT46, IFT56, IFT57, IFT80,
IFT81, IFT88, IFTAP, IGDCC3, IGDCC4, IGF1R, IGF2BP1, IGF2BP2, IGF2BP2-AS1, IGF2BP3, IGFBP3, IGFBP4, IGFL4, IGHD, IGHD7-27, IGHEP2, IGHJ1, IGHJ1P, IGHJ2, IGHJ2P, IGHJ3, IGHMBP2, IGHV1OR21-1, IGHV3-43, IGHV3-50,
IGHV4-55, IGHV7-34-1, IGHVII-15-1, IGHVII-44-2, IGHVII-78-1, IGKV2D-30, IGKV2D-40, IGLJ7, IGLV1-47, IGLV1-51, IGLV11-55, IGLV4-60, IGLV4-69, IGLV6-57, IGLV9-49, IGLVI-70, IGLVV-66, IGSF10, IGSF11, IGSF3, IGSF9, IGSF9B, IKBKB, IKBKB-DT, IKZF3,
IKZF4, IL10RA, IL11, IL12A, IL12A-AS1, IL12B, IL13RA1, IL15RA, IL17F, IL17RC, IL18BP, IL1R1, IL1R2, IL1RAP, IL1RAPL2, IL1RN, IL20RA, IL20RB, IL21R, IL23A, IL26, IL27, IL31RA, IL33R, IL37,
IL38, IL40, IL4I1, IL5, IL5RA, IL6, IL6-AS1, IL6ST, IL7R, IL9R, IL9RP2, ILDR1, ILDR2, ILF2, ILF3, ILF3-DT, ILK, ILKAP, ILRUN, IMMP2L, IMP3, IMP4, IMPA1, IMPA2, IMPACT,
IMPDH1, IMPDH2, INAVA, INCENP, ING1, ING2, ING2-DT, ING4, ING5, INHA, INHBA, INKA1, INO80B, INO80B-WBP1, INO80C, INO80D, INO80E, INPP4B, INPP5B, INPP5F, INSIG1, INSIG1-DT, INSL6, INSR, INTS10,
INTS11, INTS12, INTS14, INTS2, INTS3, INTS4, INTS5, INTS6, INTS6-AS1, INTS7, INTS9, INTU, IP6K1, IPO11, IPO13, IPO4, IPO5, IPO8, IPO9, IPO9-AS1, IPPK, IQANK1, IQCB1, IQCC, IQCE,
IQCF3, IQCH, IQCH-AS1, IQCN, IQGAP3, IQSEC1, IRAG1-AS1, IRAG2, IRAK3, IRAK4, IREB2, IRF1, IRF2, IRF2-DT, IRF2BP1, IRF2BP2, IRF4, IRF6, IRF9, IRGQ, ISCA1, ISCUP1, ISG15, ISG20, ISG20L2,
ISLR2, ISOC1, ISOC2, IST1, ISYNA1, ITCH, ITFG2-AS1, ITGA1, ITGA11, ITGA2, ITGA2B, ITGA3, ITGA5, ITGA7, ITGA9-AS1, ITGAE, ITGB2, ITGB3BP, ITGB5, ITGB7, ITGB8, ITK, ITLN1, ITM2C, ITPK1,
ITPKB, ITPR1, ITPR1-DT, ITPR2, ITPRID1, ITPRID2, ITSN1, ITSN2, IVNS1ABP, IZUMO4, JADE1, JADE2, JAG2, JAK2, JAK3, JAM3, JAML, JAZF1, JCHAIN, JHY, JKAMP, JMJD1C, JMJD4, JMJD6, JMJD7,
JMJD8, JOSD1, JPT1, JPX, JRK, JRKL, JSRP1, JTB, JUN, JUNB, JUP, KANK1, KANK2, KANSL1, KANSL1-AS1, KANSL1L, KANSL2, KANSL3, KANTR, KARS1P1, KASH5, KAT14, KAT2B, KAT6A, KAT7,
KAT8, KATNA1, KATNBL1, KAZALD1, KBTBD12, KBTBD3, KBTBD4, KBTBD6, KBTBD6-DT, KCNAB1, KCNAB2, KCNB1, KCNC1, KCNC3, KCNG1, KCNH1, KCNH2, KCNH4, KCNIP2, KCNJ11, KCNJ2, KCNJ6, KCNJ8, KCNK1, KCNK12,
KCNK2, KCNK5, KCNMA1-AS1, KCNMA1-AS2, KCNMB2, KCNMB3, KCNMB4, KCNN3, KCNQ1OT1, KCNQ2, KCNQ3, KCNS3, KCNT1, KCNT2, KCNU1, KCP, KCTD10, KCTD14, KCTD2, KCTD20, KCTD21, KCTD21-AS1, KCTD3, KCTD5, KCTD6,
KCTD7, KDELR1, KDELR2, KDELR3, KDM1A, KDM2B, KDM3A, KDM3B, KDM4B, KDM4D, KDM4E, KDM5B, KDM7A, KDM8, KEAP1, KEL, KF459542.1, KHDC1, KHDC4, KHDRBS1, KHDRBS3, KHK, KHNYN, KHSRP, KIAA0232,
KIAA0319, KIAA0513, KIAA0586, KIAA0753, KIAA1143, KIAA1328, KIAA1586, KIAA1958, KIF12, KIF13A, KIF15, KIF16B, KIF17, KIF18A, KIF20B, KIF21A, KIF22, KIF23, KIF23-AS1, KIF2A, KIF2C, KIF4B, KIF5A, KIF5B, KIF5C,
KIF9, KIFAP3, KIFBP, KIFC1, KIFC2, KIFC3, KIRREL1, KIRREL3, KISS1R, KLC1, KLC2, KLF1, KLF11, KLF13, KLF4, KLF6, KLF7, KLHDC10, KLHDC7B-DT, KLHDC8A, KLHDC8B, KLHDC9, KLHL10, KLHL11, KLHL12,
KLHL17, KLHL18, KLHL20, KLHL21, KLHL22, KLHL24, KLHL26, KLHL27, KLHL3, KLHL36, KLHL41, KLHL6, KLHL8, KLK13, KLK2, KLK8, KLKP1, KLLN, KLRC2, KLRG1, KLRG2, KLRK1, KMT2A, KMT2C, KMT2D,
KMT5A, KMT5B, KNG1, KNSTRN, KNTC1, KPLCE, KPNA1, KPNA4, KPNA6, KPNB1, KPNB1-DT, KPTN, KRABD1, KRABD3, KRAS, KRCC1, KREMEN1, KRI1, KRIT1, KRR1, KRT14, KRT15, KRT18, KRT18P12, KRT18P32,
KRT18P34, KRT18P35, KRT18P36, KRT18P41, KRT18P42, KRT18P55, KRT18P60, KRT18P61, KRT222, KRT224P, KRT23, KRT32, KRT36, KRT39, KRT4, KRT40, KRT41P, KRT6C, KRT72, KRT73-AS1, KRT77, KRT79, KRT8, KRT85, KRT86,
KRT8P12, KRT8P19, KRT8P46, KRTAP13-5P, KRTAP19-6, KRTAP19-7, KRTAP2-2, KRTAP2-3, KRTAP2-4, KRTAP5-14P, KRTAP5-5, KRTAP6-2, KRTAP6-3, KRTAP9-10P, KRTAP9-2, KRTAP9-4, KRTAP9-6, KRTCAP2, KRTDAP, KSR1, KTI12, KTN1, KXD1, KY, KYAT1,
L1TD1, L2HGDH, L34079.3, L3HYPDH, L3MBTL1, LACC1, LACRT, LACTB, LACTB2, LACTB2-AS1, LAD1, LAMA2, LAMA5, LAMB1, LAMB2, LAMB3, LAMC1, LAMC1-AS1, LAMC2, LAMC3, LAMP1, LAMTOR1, LAMTOR2, LAMTOR3, LAMTOR5,
LAMTOR5-AS1, LANCL1, LANCL2, LAP3, LAPTM4B, LARP1, LARP1B, LARS1, LARS2, LAS1L, LASP1, LASP1NB, LATS1, LBH, LBHD1, LBR, LBX2, LCDR, LCE1C, LCE3D, LCEP4, LCN10, LCN2, LCN8, LCNL1,
LCORL, LCP1, LCP2, LDAH, LDB1, LDHA, LDHB, LDHC, LDHD, LDLRAD3, LDLRAP1, LEAP2, LEF1, LEF1-AS1, LEKR1, LEMD2, LEMD3, LETM1, LETR1, LFNG, LGALS3BP, LGALS8, LGALS8-AS1, LGI1, LGI4,
LGR4, LGR6, LHCGR, LHFPL4, LHFPL5, LHX5, LIAT1, LIFR, LIFR-AS1, LIG3, LIG4, LILRB3, LILRB4, LIMA1, LIMD1, LIMK1, LIMK2, LIMS1, LIN54, LIN9, LINC-PINT, LINC00113, LINC00163, LINC00184, LINC00240,
LINC00309, LINC00336, LINC00339, LINC00343, LINC00354, LINC00410, LINC00452, LINC00460, LINC00466, LINC00472, LINC00485, LINC00501, LINC00523, LINC00536, LINC00538, LINC00540, LINC00550, LINC00552, LINC00567, LINC00578, LINC00604, LINC00616, LINC00620, LINC00628, LINC00635,
LINC00636, LINC00640, LINC00652, LINC00667, LINC00680, LINC00687, LINC00691, LINC00706, LINC00847, LINC00868, LINC00886, LINC00896, LINC00901, LINC00919, LINC00921, LINC00933, LINC00934, LINC00939, LINC00943, LINC00957, LINC00964, LINC00968, LINC00993, LINC01011, LINC01012,
LINC01014, LINC01020, LINC01036, LINC01038, LINC01068, LINC01089, LINC01115, LINC01121, LINC01124, LINC01126, LINC01128, LINC01139, LINC01140, LINC01149, LINC01162, LINC01164, LINC01169, LINC01192, LINC01194, LINC01203, LINC01205, LINC01206, LINC01215, LINC01221, LINC01229,
LINC01231, LINC01234, LINC01241, LINC01260, LINC01270, LINC01271, LINC01275, LINC01278, LINC01290, LINC01293, LINC01300, LINC01322, LINC01339, LINC01347, LINC01354, LINC01356, LINC01366, LINC01392, LINC01409, LINC01410, LINC01411, LINC01426, LINC01445, LINC01448, LINC01465,
LINC01471, LINC01490, LINC01503, LINC01511, LINC01514, LINC01519, LINC01524, LINC01531, LINC01535, LINC01547, LINC01551, LINC01558, LINC01562, LINC01565, LINC01569, LINC01581, LINC01586, LINC01587, LINC01605, LINC01607, LINC01611, LINC01619, LINC01623, LINC01629, LINC01635,
LINC01637, LINC01641, LINC01653, LINC01680, LINC01681, LINC01697, LINC01704, LINC01711, LINC01734, LINC01737, LINC01746, LINC01756, LINC01775, LINC01781, LINC01788, LINC01843, LINC01852, LINC01878, LINC01885, LINC01886, LINC01890, LINC01895, LINC01898, LINC01903, LINC01909,
LINC01919, LINC01925, LINC01929, LINC01933, LINC01951, LINC01960, LINC01962, LINC01972, LINC02008, LINC02015, LINC02025, LINC02028, LINC02029, LINC02048, LINC02052, LINC02054, LINC02067, LINC02069, LINC02075, LINC02093, LINC02098, LINC02112, LINC02118, LINC02125, LINC02142,
LINC02166, LINC02175, LINC02180, LINC02181, LINC02188, LINC02189, LINC02202, LINC02210, LINC02217, LINC02218, LINC02225, LINC02236, LINC02281, LINC02282, LINC02288, LINC02289, LINC02291, LINC02292, LINC02321, LINC02348, LINC02355, LINC02356, LINC02366, LINC02368, LINC02369,
LINC02372, LINC02375, LINC02386, LINC02400, LINC02401, LINC02402, LINC02432, LINC02434, LINC02436, LINC02453, LINC02454, LINC02458, LINC02482, LINC02506, LINC02522, LINC02525, LINC02529, LINC02530, LINC02532, LINC02541, LINC02546, LINC02547, LINC02577, LINC02579, LINC02593,
LINC02607, LINC02608, LINC02609, LINC02610, LINC02613, LINC02614, LINC02615, LINC02643, LINC02650, LINC02669, LINC02684, LINC02703, LINC02706, LINC02709, LINC02725, LINC02730, LINC02731, LINC02733, LINC02739, LINC02742, LINC02749, LINC02758, LINC02762, LINC02772, LINC02774,
LINC02777, LINC02800, LINC02845, LINC02863, LINC02870, LINC02882, LINC02889, LINC02891, LINC02901, LINC02908, LINC02912, LINC02914, LINC02932, LINC02945, LINC02951, LINC02953, LINC02955, LINC02963, LINC02965, LINC02971, LINC02980, LINC02981, LINC02985, LINC02995, LINC03009,
LINC03015, LINC03016, LINC03020, LINC03021, LINC03110, LINC03121, LINC03122, LINC03126, LINC03140, LINC03146, LINC03199, LINC03236, LINGO1, LINS1, LIPE, LIPH, LIPK, LIPT1, LITAF, LLGL2, LMAN1, LMAN1L, LMAN2, LMBR1, LMBRD1,
LMBRD2, LMCD1, LMF2, LMLN, LMNA, LMNB1, LMNB1-DT, LMNB2, LMO7, LMTK2, LMTK3, LMX1B, LMX1B-DT, LNC-LBCS, LNCATV, LNCMB1, LNCMB2, LNCROPM, LNPK, LOC100128293, LOC100128770, LOC100128939, LOC100129344, LOC100129573, LOC100129923,
LOC100130587, LOC100130612, LOC100287148, LOC100287290, LOC100287792, LOC100288484, LOC100289230, LOC100418723, LOC100418768, LOC100418888, LOC100419058, LOC100419293, LOC100419318, LOC100419503, LOC100419639, LOC100419644, LOC100419755, LOC100419859, LOC100419928, LOC100420011, LOC100420647, LOC100421100, LOC100421160, LOC100421808, LOC100422317,
LOC100422549, LOC100422614, LOC100422638, LOC100422687, LOC100506235, LOC100506869, LOC100507053, LOC100507250, LOC100507384, LOC100507562, LOC100533631, LOC100533706, LOC100533727, LOC100631243, LOC100631258, LOC100652758, LOC100996384, LOC100996437, LOC100996660, LOC101060067, LOC101926907, LOC101926908, LOC101926964, LOC101927018, LOC101927269
